Organism: Homo sapiens
Source: ChEA3 tissue library, ovary
Content: genes co-expressed with the factor in samples of this tissue

Co-expressed genes (300):
BECN2, PTGER4P3, PPP1R14BP5, GOLGA2P1, SPACA5B, KRTAP5-10, PTGER4P2, RP11-323I15.2, RP5-854E16.2, REXO1L11P, CTD-2587H24.1, MBD2, HNRNPA1P2, STIP1P3, CCDC182, KRTAP12-2, NEURL1B, RPS3AP44, KRT8P18, MYOD1, RP11-104H15.12, POU5F1P6, RPL12P28, TUBG1P, SNCB,
RP11-404O13.4, RPL7P3, IP6K3, RSPH6A, ATP1A2, RP11-172C16.4, OR9A3P, C1QTNF2, RPA2P3, DIP2C, SLC9A3P3, LLNLF-136C3.1, RP11-108K14.8, GLRA2, RP11-325K19.6, RP11-444E17.6, RP1-272E8.2, SIGLEC12, ZNF77, FOXK2, FOXJ3, KCNH3, RP11-112N23.1, NMNAT1P2, ZSWIM6,
RP11-335M9.1, RP1-272E8.1, LENEP, EXTL1, H2BC19P, RP11-74D3.2, OR6L1P, DDX11L5, MSTO2P, HEATR9, FAM166AP7, EIF4EBP3, RHOJ, GUSBP4, KRT18P7, ABLIM2, RP11-316E14.2, RP11-160C18.5, CTBP2P7, AQP7P2, HMGB1P14, NDUFA11, RP1-228P16.7, RP11-190G13.4, GAL3ST3,
FBRS, RP11-142L4.2, CARNS1, THBS3, SOX8, B3GALT6, PDE4D, SEPHS1P6, MOB3A, CEP128, AQP7P3, SNX29, CTC-559E9.9, TOE1, RP11-93O17.1, RPL5P24, GNG3, NLGN2, ARK2C, KB-1433G4.1, RPL29P14, MYBPH, OR7E148P, OR10Q2P, RP11-492O8.1,
BTLA, RPL35P8, MESD, MTND1P9, LINGO4, MIR1199, AC103563.4, FAM86FP, SKAP1, RP11-476J6.1, KIAA1549, HOXA6, PCDHB19P, RP11-7F18.1, ACTN4P1, IRAK4, RP11-486O13.5, ESRRB, MYRFL, CHRNA1, FAM47A, ZNRD2, PNMT, GRID2IP, ELL,
RP11-244N20.7, AC007395.4, USP17L8, RP11-420K14.9, LMO1, RP11-259P6.3, GNA11, PHOSPHO1, PGA5, RORA, RP11-613G13.1, RFC2, RNPS1P1, LRCH4, SRF, RP5-1022E24.6, AC072052.7, RP11-293K19.1, ZDHHC1, RP11-119J18.1, FXYD7, OPRL1, RPSAP6, PPP2R2D, VWCE,
FGF13, CIPC, TP53I11, FGF9, RP11-573G6.2, POLE4, IMPDH1P10, RPL21P8, HSPA7, RP1-136J15.5, SMG7, TBC1D25, CCNJL, SLC2A3P2, CCDC192, KNCN, HMGB3P7, CRB3, THAP5, GJA8, DNAL4, MYT1, SLC52A3, HMGB3P30, RP3-340B19.5,
RP3-521E19.3, ACOX3, CLDN24, FSCN2, OR9N1P, ALDH1B1, PHOX2A, GLB1, TGM7, USP17L10, RP11-463C8.4, STIM2, SLC35E1, TNRC18P1, USP17L14P, FAM86B1, LSM14B, SSBP3, SPDYE2B, AC017083.2, TMEM130, ASB10, CERS1, SMARCA2, DUSP15,
KIF21B, EYA4, NAV1, PLEKHB1, TAFA5, TMCO6, MTA1, GAK, GFRA2, PCBP1, SOCS5P2, TRMT2A, ZMIZ1, DEGS2, C20orf144, IGSF8, SPRN, ACAP1, PODNL1, ZMYND8, HSPE1P8, C12orf76, RP11-274B21.3, FAM86B2, EPOR,
SLC33A2, CEBPB, TUT1, FHL3, GDPD5, CSRNP1, ICAM4, PRH2, PPP1R2P10, AC130709.1, LRRC38, MBD6, TSKU, TBX5, INPPL1, SLC4A11, B4GALT7, RP11-305O4.2, RBCK1, ISL1, STIMATE-MUSTN1, PABPC1P8, PILRA, EPHB2, PGAP4,
AQP7P4, TNNT1, MRPL22, KRTCAP2, FAM90A17, SMIM29, FAM90A2P, RP11-496I2.5, RHBDD3, RP11-452D2.2, AC145212.1, EEPD1, NPRL3, RPL32P29, CPNE1, HSPBP1, LZTS2, NFU1, MYOM2, WDR83OS, BATF2, ABCF3, EIF2B2, ALG1L1P, ZCCHC2,
PRDX2P3, CHTOP, MN1, TBC1D17, COL26A1, MRPL17, HLA-L, RAI2, NAALADL1, SCGB1C2, MYADM, TOR1A, RNF44, ASB17, CDK11B, RARA, ADAM33, BEND3, ANGPTL8, CASTOR2, RPL37AP8, SPDYE10, ARHGEF17, PCIF1, TBC1D3E

Transcription factor: NFYC (nuclear transcription factor Y subunit gamma)
